Organism: Homo sapiens
Source: singleCellBase
Tissue: Kidney

Markers, PMID 32107344 (4):
- SLC8A1 (solute carrier family 8 member A1)
- FXYD4 (FXYD domain containing ion transport regulator 4)
- STC1 (stanniocalcin 1)
- CALB1 (calbindin 1)

Cell type: Pc-cnt, Kidney
Papers: Single cell transcriptomics identifies focal segmental glomerulosclerosis remission endothelial biomarker
